short stature, oligodontia, dysmorphic facies, and motor delay
Homo sapiens, GenCC gene-disease validity submissions

Identifier: MONDO:0030992

Genes (1):
- POLR3GL (RNA polymerase III subunit GL): moderate (autosomal recessive, PanelApp Australia) PMID:31089205 PMID:31695177
